Organism: Homo sapiens
Source: Rat Genome Database disease ontology annotations
Evidence codes: IAGP association of genotype and phenotype

Genes annotated directly (2):
- GLMN (glomulin): IAGP from ClinVar
- TEK (TEK receptor tyrosine kinase): IAGP from ClinVar PMID:25741868

Disease: Blue Rubber Bleb Nevus Syndrome
Identifier: DOID:9002428
Synonyms: Bean syndrome; Blue rubber bleb nevus
Parent terms: is a syndrome; is a Blue Nevus; is a Skin Neoplasms; is a Gastrointestinal Neoplasms
